# mannan polymerase complex

Organism: Aspergillus nidulans FGSC A4
Source: Gene Ontology annotations
Aspect: cellular component
Evidence codes: IBA biological aspect of ancestor; IEA electronic annotation

A protein complex with alpha-(1->6)-mannosyltransferase activity, located in the cis Golgi membrane; adds mannan to N-linked glycans on proteins.

Genes annotated directly (1):
- ANIA_07562 (putative alpha-1,6-mannosyltransferase subunit): part of, IEA

Genes annotated directly: part of, IBA (9):
- ANIA_01620 (glycosyltransferase family 32 protein)
- ANIA_01969 (putative alpha-1,6-mannosyltransferase subunit)
- ANIA_02626 (glycosyltransferase family 32 protein)
- ANIA_04395 (ANP1/MMN9/VAN1 family protein)
- ANIA_04716 (glycosyltransferase family 32 protein)
- ANIA_07534 (glycosyltransferase family 32 protein)
- ANIA_07672 (mannosyltransferase complex subunit MNN9)
- ANIA_08986 (uncharacterized protein)
- ANIA_10265 (ANP1/MMN9/VAN1 family protein)

Identifier: GO:0000136
Synonyms: alpha-1,6-mannosyltransferase complex
Parent terms: is a mannosyltransferase complex; is a membrane protein complex; part of Golgi cis cisterna; part of Golgi membrane
